Organism: Homo sapiens
Source: Gene Ontology annotations
Aspect: biological process
Evidence codes: IDA direct assay

Genes annotated directly (1):
- CX3CL1 (C-X3-C motif chemokine ligand 1): involved in, IDA PMID:12714508

GO term: positive regulation of calcium-independent cell-cell adhesion
Any process that activates or increases the frequency, rate or extent of calcium-independent cell-cell adhesion.
Identifier: GO:0051041
Synonyms: up regulation of calcium-independent cell-cell adhesion; up-regulation of calcium-independent cell-cell adhesion; upregulation of calcium-independent cell-cell adhesion
Parent terms: is a positive regulation of cell-cell adhesion; is a regulation of calcium-independent cell-cell adhesion
Regulates: positively regulates calcium-independent cell-cell adhesion
